GO term: ATP:ADP antiporter activity
Species: Macaca mulatta
Database: Gene Ontology annotations
Description: Catalysis of the reaction: ATP(out) + ADP(in) = ATP(in) + ADP(out).
Identifier: GO:0005471
Synonyms: adenine nucleotide translocase; ADP/ATP carrier protein; ADP/ATP translocase; ATP/ADP exchange; ATP/ADP exchanger
Parent terms: is a ATP transmembrane transporter activity; is a ADP transmembrane transporter activity; is a antiporter activity
Aspect: molecular function
Evidence codes: IBA biological aspect of ancestor; IEA electronic annotation

Genes annotated directly (5):
- SLC25A31 (solute carrier family 25 member 31): enables, IBA; IEA
- SLC25A5 (solute carrier family 25 member 5): enables, IEA
- SLC25A43 (solute carrier family 25 member 43): enables, IEA; IBA
- SLC25A4 (solute carrier family 25 member 4): enables, IEA; IBA
- LOC719811 (ADP/ATP translocase 3): enables, IEA; IBA
